Organism: Homo sapiens
Source: ChEA3 tissue library, endocrine glands
Content: genes co-expressed with the factor in samples of this tissue

Co-expressed genes (300):
ZRSR2P1, MIA-RAB4B, HSPE1P27, RP11-814E24.3, GPBAR1, CTD-2370N5.3, UBE2V2P2, TKTL1, GPR84, LGALS9B, SYF2P2, CD200R1, RP1-121G13.3, HESX1, MTND1P11, PROZ, RP11-439E19.6, PP2D1, WDR45BP1, MTND6P7, CD200R1L, RP11-501C14.7, RP11-466C23.5, RBMXL2, ZNF479,
FGL1, ABCA11P, GLULP3, RHOXF1, AC015688.3, RP11-82O19.2, HPGDS, WBP1LP7, SIGLEC29P, TAF9B, GLRA2, KRT8P25, RP11-139K1.2, GABRA6, RP11-364P2.2, PRELID3BP3, KRT8P41, SPIC, C22orf42, CCSAP, RPL7L1P9, KRTAP4-11, RP11-467H10.1, ZDHHC11, RP5-1009N12.1,
PIP5K1P2, NTAN1P2, BANF1P4, RP11-136I14.3, AC069154.4, HMOX1, CYP2A6, GSTP1P1, IKZF5, TMIGD3, RP4-595K12.2, RP11-40B20.1, DCLRE1CP1, PPATP1, RP11-1195F20.7, PWP2, RP11-545M17.3, HMGB3P23, CTD-2311A18.1, AC005017.2, ADGRE4P, OR10AE1P, CXCR2P1, SNRPCP4, CIR1P2,
SEPTIN7P5, VIM2P, RPL31P12, RP3-497J21.1, NPM1P17, POU3F2, MTND5P15, HPRT1, EBI3, CYP2T1P, PRSS46P, RP11-3J10.7, HK3, RPL35P6, RP11-458I7.1, AC074141.1, FCGR3A, RP11-274B18.3, VN1R71P, SUPT20HL2, KRT18P26, RP4-717M23.2, RP11-444J21.2, SIGLEC14, P2RY10BP,
RPSAP2, AL031601.4, SNX19P1, RP11-534I8.1, CTD-2139B15.1, ZCCHC8, SLC15A5, GNGT2, MROH9, RP11-157J24.1, OR2AF1P, OXT, ST6GALNAC4P1, RPL21P44, MTCO1P17, FOLR2, DYNLT2, OR2T2, HNRNPA1P31, SIGLEC9, PHB1P19, RARS1P1, COX7CP1, RP11-321N4.5, DUTP8,
SIGLEC12, FEZ1, NCK1, ETV7, CEACAM4, RAB40AL, CT45A7, SNHG28, RP11-166J5.1, ODF1, HOXA1, NRBF2P3, RP11-1319K7.1, RP11-195E2.2, RPL36AP10, FABP5P3, AC002056.3, RNFT1P3, GAGE12E, RPL7P16, CTD-2537I9.19, TASL, DOK2, RPSAP60, IRF8,
UBE2Q2P6, CT45A10, AC006028.11, HNRNPA3P4, HNMT, RP11-175P19.2, RUBCNL, PRSS41, VDAC1P10, PPAT, RTP1, APBB1IP, CRYBB1, RP11-392A14.9, CTD-3018O17.6, OFCC1, TTC21A, AVP, GPHRA, HSF2BP, RBM22P13, CTD-2033A16.2, TMEM14DP, RP11-415D17.1, C1orf162,
MRPL9P1, DNAJC9, SDAD1P2, RP11-507K13.4, KRT8P48, OASL, CHAC2, RP11-1217F2.22, RP11-382A20.1, RP11-1081L13.3, ARHGAP25, OR10W1, RP11-1348G14.7, PHB1P7, OR5K2, CARD9, LILRA2, C1QL3, JKAMPP1, FANCL, ZNF679, RP11-215D10.1, NUDT16L2P, AC135999.2, SRD5A3P1,
KRTAP4-7, RP11-81M19.1, LINC00265-2P, CTB-25J19.1, MAPK6P4, SKP1P1, RP3-419C19.2, CDCA4P2, CTD-2335O3.2, RP11-642D6.1, NACAP6, RPS12P2, RP11-188C12.2, RP11-643N23.1, RECQL, HAUS1P3, CEACAM21, HACL1, DAB2, OR4B2P, AC104306.4, RP11-302B13.1, MMD, DSTNP4, GIMAP1,
RP1-276J11.3, RP4-630J13.1, RNASE1, OR10AA1P, OR6C6, AC083863.5, RP11-547L9.1, RP1-152L7.9, OR52S1P, TMF1P1, RP11-1315F8.2, TCAIM, MTND2P20, GAB4, CTA-246H3.11, CMKLR1, CH17-13I23.1, AP000705.8, ARL2BPP4, BORA, PRPS1P2, AC092568.1, OR5M11, DNAJA1P4, DEF6,
KRT18P3, PTCD3, MTND4P21, NECAP2, ITSN1, PSMA3P1, NPM1P36, ZNF12, RP11-107P7.6, PRTFDC1, LIPT1P1, BNIP1, SH3GL1P3, WI2-89927D4.1, TRIM3, RP11-754I20.3, TAS2R31, MARCHF1, CD5L, TAS2R46, LAGE3P1, IKBKE, JAML, RP11-410L14.1, CTD-2014B16.1,
NPM1P13, RP11-759A9.2, TTF1, PTH2R, MCOLN1, CTBS, RP11-331F4.4, GPR34, RAP2B, CD300A, CEBPE, FRG1KP, CTSL3P, PRPS1L1, HMGB1P3, HAVCR2, BBS10, SRP54, WASF4P, RASL11A, ATP5PDP4, RPL35AP3, CTD-2313J17.3, LAP3P2, RP11-206P5.2

Transcription factor: TBX19 (T-box transcription factor 19)
